# Nat8l

Organism: Mus musculus
Source: miEAA, miRTarBase mature

microRNAs (9):
mmu-miR-181a-5p mmu-miR-24-3p mmu-miR-466d-5p mmu-miR-466f mmu-miR-466i-5p mmu-miR-466k mmu-miR-466l-5p mmu-miR-697 mmu-miR-875-3p
